GO term: acrosomal membrane
Species: Drosophila melanogaster
Database: Gene Ontology annotations
Description: The membrane that surrounds the acrosomal lumen. The acrosome is a special type of lysosome in the head of a spermatozoon that contains acid hydrolases and is concerned with the breakdown of the outer membrane of the ovum during fertilization.
Identifier: GO:0002080
Parent terms: is a secretory granule membrane; part of acrosomal vesicle
Child terms with annotated genes: outer acrosomal membrane (1)
Aspect: cellular component
Evidence codes: IEA electronic annotation

Genes annotated directly (1):
- snky (sneaky): located in, IEA

Further genes annotated to more specific terms (1):
- Fuca (alpha-L-fucosidase)
